African swine fever virus: curated Gene Ontology annotations
Source: UniProt-GOA
Evidence codes: IMP mutant phenotype

positive regulation of growth (biological process, GO:0045927)
- 9GL (Sulfhydryl oxidase): involved in, IMP PMID:10627538
